GO term: CGRP receptor complex
Species: Rattus norvegicus
Database: Gene Ontology annotations
Description: A transmembrane, G protein-coupled signaling receptor complex recognized by calcitonin gene-related peptides (CGRP).
Identifier: GO:1990406
Synonyms: calcitonin gene-related polypeptide receptor complex; Calcitonin-gene-related peptide receptor complex; CGRP-R complex
Parent terms: is a calcitonin family receptor complex
Aspect: cellular component
Evidence codes: ISO sequence orthology

Genes annotated directly (2):
- Calcrl (calcitonin receptor like receptor): part of, ISO
- Ramp1 (receptor activity modifying protein 1): part of, ISO
